Organism: Homo sapiens
Source: Alliance of Genome Resources disease annotations
Evidence codes: IAGP association of genotype and phenotype

Associated genes (1):
- SNRPE (small nuclear ribonucleoprotein polypeptide E): implicated, IAGP

Disease: hypotrichosis 11
A hypotrichosis that has material basis in a autosomal dominant mutation of the SNRPE gene on chromosome 1q32.1.
Identifier: DOID:0110708
Synonyms: HYPT11; SNRPE-RELATED DISORDER
Parent terms: is a autosomal dominant disease; is a hypotrichosis
